Organism: Arabidopsis thaliana
Source: Gene Ontology annotations
Aspect: biological process
Evidence codes: IBA biological aspect of ancestor

Genes annotated directly (3):
- AT4G18900 (Transducin/WD40 repeat-like superfamily protein): involved in, IBA
- AT4G18905 (Transducin/WD40 repeat-like superfamily protein): involved in, IBA
- AT4G35370 (Transducin/WD40 repeat-like superfamily protein): involved in, IBA

GO term: positive regulation of transcription of nucleolar large rRNA by RNA polymerase I
Any process that activates or increases the frequency, rate or extent of transcription of nuclear large rRNA mediated by RNA polymerase I.
Identifier: GO:1901838
Synonyms: activation of transcription of nuclear rRNA large Pol I transcript; positive regulation of transcription of nuclear large rRNA transcript from RNA polymerase I promoter; positive regulation of transcription of nuclear rRNA large Pol I transcript; up regulation of transcription of nuclear large rRNA transcript from RNA polymerase I promoter; up regulation of transcription of nuclear rRNA large Pol I transcript; up-regulation of transcription of nuclear large rRNA transcript from RNA polymerase I promoter
Parent terms: is a positive regulation of transcription by RNA polymerase I; is a regulation of transcription of nucleolar large rRNA by RNA polymerase I
Regulates: positively regulates nucleolar large rRNA transcription by RNA polymerase I
